GO term: Sec62/Sec63 complex
Species: Macaca mulatta
Database: Gene Ontology annotations
Description: A protein complex involved in the posttranslational targeting of proteins to the ER. In yeast, it is a tetrameric complex consisting of Sec62p, Sec63p, Sec71p and Sec72p.
Identifier: GO:0031207
Synonyms: ER protein translocation subcomplex; Sec62/63 complex
Parent terms: is a membrane protein complex; is a endoplasmic reticulum protein-containing complex; part of endoplasmic reticulum Sec complex
Aspect: cellular component
Evidence codes: IBA biological aspect of ancestor

Genes annotated directly (1):
- SEC63 (SEC63 homolog, protein translocation regulator): part of, IBA
